Organism: Homo sapiens
Source: Rat Genome Database disease ontology annotations
Evidence codes: EXP inferred from experiment; IAGP association of genotype and phenotype; IEP expression pattern; ISO sequence orthology

Genes annotated directly (25):
- APC (APC regulator of Wnt signaling pathway): IAGP from ClinVar PMID:1316610
- BRCA2 (BRCA2 DNA repair associated): IAGP from ClinVar PMID:10882858
- AVP (arginine vasopressin): EXP from CTD PMID:15169711; IAGP from ClinVar PMID:25741868; IAGP PMID:8945633; 4 more | treatment, ISO PMID:9396613
- LRSAM1 (leucine rich repeat and sterile alpha motif containing 1): IAGP from ClinVar PMID:25741868
- LIG4 (DNA ligase 4): IAGP from ClinVar PMID:11779494
- MT-CO1 (mitochondrially encoded cytochrome c oxidase I): IAGP from ClinVar PMID:15647368
- HAS2 (hyaluronan synthase 2): ISO PMID:19496322
- WFS1 (wolframin ER transmembrane glycoprotein): IAGP from ClinVar PMID:10521293; IAGP from ClinVar PMID:12955714; IAGP from ClinVar PMID:19042979
- GH1 (growth hormone 1): IEP PMID:6777392
- SHANK3 (SH3 and multiple ankyrin repeat domains 3): IAGP from ClinVar PMID:25188300
- SLC12A1 (solute carrier family 12 member 1): IAGP from ClinVar PMID:19096086
- DICER1 (dicer 1, ribonuclease III): IAGP from ClinVar PMID:25741868
- BGLAP (bone gamma-carboxyglutamate protein): IEP PMID:9661594
- NLRP3 (NLR family pyrin domain containing 3): IAGP from ClinVar PMID:11687797
- CC2D2A (coiled-coil and C2 domain containing 2A): IAGP from ClinVar PMID:16199547
- STK11 (serine/threonine kinase 11): IAGP from ClinVar PMID:25741868
- MAP2K1 (mitogen-activated protein kinase kinase 1): IAGP from ClinVar PMID:25741868
- GJB2 (gap junction protein beta 2): IAGP from ClinVar PMID:10376574
- SCN4A (sodium voltage-gated channel alpha subunit 4): IAGP from ClinVar PMID:1310898
- AVPR2 (arginine vasopressin receptor 2): IAGP from ClinVar PMID:10770218; IAGP from ClinVar PMID:25741868
- POMC (proopiomelanocortin): EXP from CTD PMID:6258694
- AQP2 (aquaporin 2): ISO PMID:10919858
- MPO (myeloperoxidase): IAGP from ClinVar PMID:15108282
- SPG7 (SPG7 matrix AAA peptidase subunit, paraplegin): IAGP from ClinVar PMID:21623769
- MAGEL2 (MAGE family member L2): IAGP from ClinVar PMID:25473036

Genes annotated directly: IAGP from ClinVar (4):
- MATN4 (matrilin 4)
- PNPLA3 (patatin like domain 3, 1-acylglycerol-3-phosphate O-acyltransferase)
- ZNF469 (zinc finger protein 469)
- ASH1L (ASH1 like histone lysine methyltransferase)

Further genes annotated to more specific terms (16):
- STIM1 (stromal interaction molecule 1)
- MT-ND1 (mitochondrially encoded NADH dehydrogenase 1)
- CDK13 (cyclin dependent kinase 13)
- UOX (urate oxidase (pseudogene))
- PTGER4 (prostaglandin E receptor 4)
- POLG (DNA polymerase gamma, catalytic subunit)
- GRN (granulin precursor)
- RNF40 (ring finger protein 40)
- AKR1B1 (aldo-keto reductase family 1 member B)
- CLCNKA (chloride voltage-gated channel Ka)
- CISD2 (CDGSH iron sulfur domain 2)
- PRKCA (protein kinase C alpha)
- AQP3 (aquaporin 3 (Gill blood group))
- SLC4A4 (solute carrier family 4 member 4)
- SIRT1 (sirtuin 1)
- SCNN1A (sodium channel epithelial 1 subunit alpha)

Disease: diabetes insipidus
A kidney disease that is characterized by polydipsia and polyuria with a dilute urine having a specific gravity less than 1.010, hypernatremia, and dehydration.
Identifier: DOID:9409
Parent terms: is a pituitary gland disease; is a kidney disease
Child terms with annotated genes: central diabetes insipidus (3); Wolfram syndrome (4); nephrogenic diabetes insipidus (14)
